1-NM-PP1
Homo sapiens, DSigDB

Evidence: Therapeutic Target Database

Inhibitor (5):
- RIPK2 (receptor interacting serine/threonine kinase 2)
- SRC (SRC proto-oncogene, non-receptor tyrosine kinase)
- PRKACA (protein kinase cAMP-activated catalytic subunit alpha)
- MAPK8 (mitogen-activated protein kinase 8)
- LCK (LCK proto-oncogene, Src family tyrosine kinase)
